PMC11702578-media-1.pdf-3-FOSB_FOSB
Homo sapiens, Harmonizome dataset Rummagene Transcription Factor Associations 2026

Study: PMC11702578
Set type: transcription factor
Association: gene-transcription factor associations from automated text-mining of biomedical literature
Measurement: association by text-mining

Genes (11):
ACSL1, ARHGEF10L, CPM, IGSF21, MAN1A1, NAMPT, PAPSS2, SLC1A3, SRGAP1, SRGN, TFRC
